microRNA set: MTDH
Species: Homo sapiens
Database: miEAA, miRTarBase mature

microRNAs (67):
hsa-miR-1200, hsa-miR-124-3p, hsa-miR-1270, hsa-miR-1297, hsa-miR-136-5p, hsa-miR-137-3p, hsa-miR-139-3p, hsa-miR-140-3p, hsa-miR-145-3p, hsa-miR-145-5p, hsa-miR-153-3p, hsa-miR-192-5p, hsa-miR-200b-3p, hsa-miR-200c-3p, hsa-miR-215-5p, hsa-miR-217-5p, hsa-miR-22-3p, hsa-miR-2682-5p, hsa-miR-26a-5p, hsa-miR-26b-5p, hsa-miR-302c-3p, hsa-miR-30a-5p, hsa-miR-30b-5p, hsa-miR-30c-5p, hsa-miR-30d-5p,
hsa-miR-30e-5p, hsa-miR-320a-3p, hsa-miR-342-3p, hsa-miR-34a-5p, hsa-miR-34b-5p, hsa-miR-3660, hsa-miR-3714, hsa-miR-375-3p, hsa-miR-378a-5p, hsa-miR-3910, hsa-miR-429, hsa-miR-4432, hsa-miR-4433a-3p, hsa-miR-4465, hsa-miR-449c-5p, hsa-miR-452-5p, hsa-miR-4526, hsa-miR-4531, hsa-miR-4676-3p, hsa-miR-4738-3p, hsa-miR-4768-3p, hsa-miR-499a-5p, hsa-miR-506-3p, hsa-miR-506-5p, hsa-miR-542-3p,
hsa-miR-545-5p, hsa-miR-548g-3p, hsa-miR-549a-3p, hsa-miR-552-3p, hsa-miR-5697, hsa-miR-5702, hsa-miR-619-5p, hsa-miR-620, hsa-miR-630, hsa-miR-653-5p, hsa-miR-6719-3p, hsa-miR-6807-5p, hsa-miR-6840-3p, hsa-miR-6894-5p, hsa-miR-8087, hsa-miR-892c-3p, hsa-miR-937-5p
